Organism: Homo sapiens
Source: DisGeNET, all sources
Class: Disease or Syndrome

Score 0.3 or more (10):
CFH, CD46, DGKE, CFB, C3, THBD, CFHR1, CFHR3, CFI, VTN

Score 0.1 to 0.3 (4):
- BAAT (bile acid-CoA:amino acid N-acyltransferase)
- TRIM25 (tripartite motif containing 25)
- ADAMTS13 (ADAM metallopeptidase with thrombospondin type 1 motif 13)
- C17orf67 (chromosome 17 open reading frame 67)

Score below 0.1, mostly text-mined (42):
CAPG, C5, VWF, CFHR5, C4BPA, C4BPB, C5AR1, PLG, IGAN1, C3AR1, MS4A1, CD36, CD40LG, CPB1, CR1, CRP, CRYGD, ETFA, FHL1, MTOR, G6PD, GPI, HP, IL5, MUC1,
NFE2L2, NHS, PIGA, MASP1, SPTA1, THBS1, TNF, CRISP2, GRHPR, CFHR4, ACKR5, CABIN1, HPLH1, SMARCAL1, KRT20, SPZ1, PRSS55

Disease: Atypical Hemolytic Uremic Syndrome
UMLS: C2931788
